microRNA set: GO0000266 mitochondrial fission
Species: Homo sapiens
Database: miEAA, miRWalk GO mature

microRNAs (23):
hsa-miR-484, hsa-miR-203a-3p, hsa-miR-200a-3p, hsa-miR-505-3p, hsa-miR-504-5p, hsa-miR-328-3p, hsa-miR-192-5p, hsa-let-7e-5p, hsa-miR-34a-5p, hsa-miR-1227-3p, hsa-miR-26a-5p, hsa-miR-130b-3p, hsa-miR-193b-3p, hsa-let-7b-5p, hsa-miR-19b-3p, hsa-miR-215-5p, hsa-miR-17-5p, hsa-miR-98-5p, hsa-miR-375-3p, hsa-miR-26b-5p, hsa-miR-320a-3p, hsa-miR-455-3p, hsa-miR-92a-3p
